# CREB3L2 (cAMP responsive element binding protein 3 like 2)

Organism: Homo sapiens
Source: ChEA3 tissue library, circulatory
Content: genes co-expressed with the factor in samples of this tissue

Co-expressed genes (300):
SKI, SEC24D, PRRC1, MBTPS2, SSR1, PAK2, ZMIZ1, SEC24A, SLC35E1, NUS1, UBQLN2, EDEM1, ARCN1, EIF4G3, RPRD2, PPP3R1, SLAIN2, SLC31A1, UTP14C, TMEM131, BGN, CHAMP1, ZNF827, PARVA, TIMP2,
BICD1, ERC1, CHSY1, SEC63, FKBP14, TGOLN2, CCDC6, FOXC2, ZNF275, TMEM214, BPNT2, MMP16, RNF111, PPP2R5E, ACVR1, RAB30, RAB14, KDELR2, RRBP1, SYNJ1, NFIC, TMEM127, IL11, RERE, PKNOX2,
YTHDF3, RB1, RFX7, NAV1, SYVN1, PACS1, EPB41L1, DPY19L3, CEMIP2, GPR107, AEBP1, TMEM87B, SERTAD4, SLC7A1, TSHZ3, GNAQ, UBP1, RAB6A, BCL9L, PTP4A1, HGSNAT, R3HDM1, SYNPO, ATF7, SMG7,
SERTAD2, GALNT10, PRKAB2, SRCAP, SSH1, KSR1, KLF7, FAM120B, YLPM1, SH3PXD2A, MARCHF5, PPP3CB, RASL11B, PICALM, MYADM, SPOCK1, MSRB3, SH3RF1, NFIX, GSK3B, FAM120A, MN1, POGLUT3, RAB1A, SULF1,
BACE1, ZNF318, TRAM1, FAM8A1, ZFPM2, SETD5, CH25H, SNX19, SEC16A, SUSD6, PI16, GBF1, EP400, DLGAP4, ATXN2, LOX, ARID1A, GORASP2, KPNA3, FN1, GFPT1, MLXIP, PRKACA, C5orf24, TSPYL4,
WWC2, CTBS, CALD1, LARP1, EHD2, LTBP3, ROBO1, ELN, IDS, DCTN4, SSC5D, TIAL1, RBM43, CILP, INHBA, MFAP3L, SEC23IP, UBL3, TMED7, ADAM12, SIM2, CUX1, COG6, POM121, RASSF9,
TSLIG3A, ADGRA2, SGCB, MEOX1, LYSMD3, NPAS2, MED14, CMPK1, PGRMC2, USP14, MAP4, TFG, RAB27A, TET3, LEFTY2, MAML1, LL0XNC01-116E7.4, ARF4, SLC33A1, PROSER1, MMP2, TGFBI, BRD4, MEF2D, RNF145,
RAB2A, KIAA1755, AP1G1, ZNF532, FAM168A, BET1L, CKAP4, GPX8, YY2, SIK3, FOXJ2, ARMCX3, ENTPD5, NREP, PHF12, SERP1, TMED7-TICAM2, TSKU, SRP68P3, SMIM14, PALLD, AFAP1, GMCL1, MAGED4, BMP1,
TEAD1, VKORC1L1, FHIP2A, CREBBP, SPARC, ZFAND3, AC141586.5, PABIR1, EDIL3, FAM3C, GLIS3, GLI2, PKD2, PRR12, POM121C, FAM91A1, VCAN, B4GALT1, MT-ND5, PPP2CB, FSTL1, ZDHHC9, ZNF503, ZNF703, ERLEC1,
SRP72, RAB5B, MAML2, GTF2A1, HNRNPUL2, ASAP2, CNOT6, OSBP, PCNP, ZNF423, ASAP1, MOB1B, SETD1B, GPATCH8, SERPINH1P1, UBE2K, TRIM44, ITGA11, MAP4K5, IREB2, LRP12, CHST6, MORF4L1, MNT, SUCO,
STX16, PDIA3, DCAF10, VAPB, SEC31A, DVL3, ARHGAP1, PCDHB7, DYNC1LI2, ACTR2, NXPE2, FNDC3A, TMED10, RANBP9, OSTM1, SDHC, TSLIG3B, YAP1, ZC3H7A, SLC30A6, DLC1, UBAP2L, GATAD2B, SPIN4, CCNK,
RP11-468E2.2, USP32P1, MYH2, PRDM2, LTBP2, TANC2, GLG1, ZMAT3, TTC3, ASXL2, PPARD, SYNGAP1, NPAS4, MTCL2, CREB3L1, TRIB2, ARHGEF40, CTB-60B18.15, SRRM2, UGDH, E2F3, LMCD1, TMEM106A, HSPA13, MBLAC2
